Plenodomus lingam JN3: curated Gene Ontology annotations
Source: UniProt-GOA
Evidence codes: EXP inferred from experiment; ISS sequence or structural similarity

15-cis-phytoene synthase activity (molecular function, GO:0046905)
- Lema_P114090.1 (Bifunctional lycopene cyclase/phytoene synthase): enables, ISS

lycopene beta cyclase activity (molecular function, GO:0045436)
- Lema_P114090.1: enables, ISS

metallocarboxypeptidase activity (molecular function, GO:0004181)
- ECM14 (Inactive metallocarboxypeptidase ECM14): NOT enables, ISS

signal peptidase activity (molecular function, GO:0009003)
- SEC11 (Signal peptidase complex catalytic subunit SEC11): enables, ISS

effector-mediated perturbation of host innate immune response by symbiont (biological process, GO:0140404)
- LEMA_uP119060.1 (Extracellular membrane protein CFEM domain-containing protein): involved in, EXP PMID:23406519

endoplasmic reticulum membrane (cellular component, GO:0005789)
- SEC11: located in, ISS

extracellular region (cellular component, GO:0005576)
- Lema_P089170.1 (Aspartic protease pepA): located in, ISS
- ECM14: located in, ISS

nucleus (cellular component, GO:0005634)
- stuA (Cell pattern formation-associated protein stuA): located in, ISS

vacuolar membrane (cellular component, GO:0005774)
- Lema_P032730 (Vacuolar membrane protease): located in, ISS

vacuole (cellular component, GO:0005773)
- ECM14: located in, ISS
